Organism: Homo sapiens
Source: miEAA, GO Annotations indirect mature

microRNAs (17):
hsa-miR-6507-3p hsa-miR-3658 hsa-miR-676-5p hsa-miR-1277-5p hsa-miR-151a-3p hsa-miR-27a-3p hsa-miR-149-5p hsa-miR-5587-5p hsa-miR-7856-5p hsa-miR-101-3p hsa-miR-128-3p hsa-miR-190a-3p hsa-miR-590-3p hsa-miR-6083 hsa-miR-3688-3p hsa-miR-8076 hsa-miR-5011-5p

microRNA set: NuA4 histone acetyltransferase complex binding (GO:0062060)
